Organism: Homo sapiens
Source: Alliance of Genome Resources disease annotations
Evidence codes: IAGP association of genotype and phenotype

Associated genes (1):
- ECEL1 (endothelin converting enzyme like 1): implicated, IAGP

Disease: distal arthrogryposis type 5D
A distal arthrogryposis characterized by severe camptodactyly of the hands, mild camptodactyly of the toes, extension contractures of the knee, and distinctive facial features that has material basis in homozygous or compound heterozygous mutation in the ECEL1 gene on chromosome 2q37.1.
Identifier: DOID:0111594
Synonyms: DA5D; distal arthrogryposis type 5 without ophthalmoparesis; distal arthrogryposis type 5 without ophthalmoplegia; ECEL1-related condition
Parent terms: is a distal arthrogryposis; is a autosomal recessive disease
